Downstream TCR signaling
Rattus norvegicus, Reactome, Enrichment Map gene sets

Identifier: 10185055
Note: members projected from human orthologs

Genes (37):
- Inpp5d (inositol polyphosphate-5-phosphatase D)
- Pik3r2 (phosphoinositide-3-kinase regulatory subunit 2)
- Card11 (caspase recruitment domain family, member 11)
- Pik3ca (phosphatidylinositol-4,5-bisphosphate 3-kinase, catalytic subunit alpha)
- RT1-Hb-ps1 (RT1 class II, locus Hb, pseudogene 1)
- Trbv16
- ENSRNOG00000065908
- Pdpk1 (3-phosphoinositide dependent protein kinase-1)
- Tab2 (TGF-beta activated kinase 1/MAP3K7 binding protein 2)
- ENSRNOG00000070909
- Pten (phosphatase and tensin homolog)
- Pik3cb (phosphatidylinositol-4,5-bisphosphate 3-kinase, catalytic subunit beta)
- Traf6 (TNF receptor associated factor 6)
- Cd3g (CD3 gamma subunit of T-cell receptor complex)
- RT1-Da (RT1 class II, locus Da)
- RT1-Bb (RT1 class II, locus Bb)
- RT1-Db2 (RT1 class II, locus Db2)
- Ikbkb (inhibitor of nuclear factor kappa B kinase subunit beta)
- Map3k7 (mitogen activated protein kinase kinase kinase 7)
- Ikbkg (inhibitor of nuclear factor kappa B kinase regulatory subunit gamma)
- Cd3d (CD3 delta subunit of T-cell receptor complex)
- RT1-Ha (RT1 class II, locus Ha)
- Bcl10 (BCL10, immune signaling adaptor)
- Ripk2 (receptor-interacting serine-threonine kinase 2)
- ENSRNOG00000065955
- Lck (LCK proto-oncogene, Src family tyrosine kinase)
- RT1-Db1 (RT1 class II, locus Db1)
- Trat1 (T cell receptor associated transmembrane adaptor 1)
- Pik3r1 (phosphoinositide-3-kinase regulatory subunit 1)
- RT1-Ba (RT1 class II, locus Ba)
- Malt1 (MALT1 paracaspase)
- Cd247 (Cd247 molecule)
- Chuk (component of inhibitor of nuclear factor kappa B kinase complex)
- Cd4 (Cd4 molecule)
- Cd3e (CD3 epsilon subunit of T-cell receptor complex)
- Trav19
- Prkcq (protein kinase C, theta)
